Organism: Caenorhabditis elegans
Source: WormEnrichr library GO Biological Process GeneRIF Predicted zscore
Set type: genes predicted for the term from their co-expression with genes already linked to it

Genes (197):
ags-3, ain-2, alg-2, alr-1, ani-1, apr-1, arrd-4, asd-1, attf-2, bath-43, bath-9, baz-2, bed-1, bet-2, bra-1, brf-1, C04A11.2, C05D9.7, C05E11.3, C16E9.2, C17H11.2, C32D5.10, C33A11.2, C49F5.6, C52B9.8,
cam-1, cbp-1, cdc-14, cdc-25.2, cdh-4, cdl-1, ced-4, ced-9, ceh-20, ceh-58, ceh-6, chd-3, chd-7, chdp-1, cic-1, citk-1, citk-2, cls-3, cnt-2, coh-1, crb-1, csb-1, csk-1, cya-1, cyk-4,
daf-1, daf-19, dcap-2, ddr-2, dip-2, dlg-1, dpff-1, dpy-27, ebax-1, EEED8.15, efn-4, egl-27, elks-1, epc-1, ergo-1, eya-1, F12F6.1, F20C5.6, F28H6.4, F31A3.5, F33E2.5, F35A5.8, F38B7.3, F46H5.4, F47G4.4,
F53B3.5, flcn-1, fox-1, gei-4, gid-1, gogo-1, grk-1, grld-1, hbl-1, hcp-6, hmg-1.2, hmp-1, hmp-2, hrpa-1, hst-6, htz-1, icp-1, igcm-3, ing-3, inx-3, inx-7, jmjd-2, K09F5.6, K10C3.4, K11G12.6,
kal-1, klp-20, lag-1, ldb-1, let-526, lin-66, lron-11, lsd-1, lsy-12, lsy-2, mab-20, madf-2, magi-1, mcm-7, mdt-27, mec-8, mel-11, mep-1, mig-14, mig-38, miz-1, mrck-1, mtm-3, nhr-20, nhr-71,
nlr-1, noca-1, nono-1, nrd-1, otub-4, panl-3, pbrm-1, peli-1, picc-1, pig-1, pkn-1, plk-1, pqe-1, pqn-41, pqn-65, ptp-3, R04E5.8, R09F10.3, rabr-1, rbr-2, ric-8, rig-4, rin-1, rme-6, sax-3,
scpl-3, sdc-1, sdn-1, set-16, skr-21, snx-27, sop-2, sor-1, spat-3, spc-1, spr-5, sup-17, sur-2, swan-1, swsn-1, swsn-2.2, swsn-7, syd-2, T07F8.4, T09B4.5, T23F11.4, taf-3, tam-1, tba-1, ten-1,
toca-1, tol-1, top-2, tres-1, tsp-21, unc-26, unc-40, unc-71, unc-84, vab-1, W03G11.4, W05H9.2, W05H9.4, wnk-1, wts-1, xpo-1, Y105C5A.1, zag-1, zen-4, zfp-1, ZK484.3, znf-236

Gene list: negative regulation of phosphorylation (GO:0042326)
